cerebellar climbing fiber to Purkinje cell synapse
Rattus norvegicus, Gene Ontology annotations

A synapse of a climbing fiber onto the dendrites of a Purkinje cell in cerebellum. The climbing fiber originates from the inferior olivary nucleus of the medulla oblongata.

Identifier: GO:0150053
Synonyms: cerebellar climbing fibre to Purkinje cell synapse
Parent terms: is a asymmetric, glutamatergic, excitatory synapse
Aspect: cellular component
Evidence codes: IEA electronic annotation; ISO sequence orthology

Genes annotated directly: is active in, IEA; ISO (4):
- Adgrb3 (adhesion G protein-coupled receptor B3)
- C1ql1 (complement C1q like 1)
- Plxna4 (plexin A4)
- C1ql2 (complement C1q like 2)

Genes annotated directly: is active in, ISO (7):
Mgll, Itgb1, Grn, Tmem240, Sema3a, Plxnc1, Sort1
